Cerebellar Ataxia, Mental Retardation, And Dysequilibrium Syndrome 1
Homo sapiens, DisGeNET, all sources

UMLS: C4551552
Class: Disease or Syndrome

Score 0.3 or more (2):
VLDLR, ATP8A2

Score 0.1 to 0.3 (1):
CA8

Score below 0.1, mostly text-mined (30):
- ESR1 (estrogen receptor 1)
- ESR2 (estrogen receptor 2)
- MMP9 (matrix metallopeptidase 9)
- MUC5AC (mucin 5AC, oligomeric mucus/gel-forming)
- FGF7 (fibroblast growth factor 7)
- HSD11B1 (hydroxysteroid 11-beta dehydrogenase 1)
- HTN1 (histatin 1)
- IL1A (interleukin 1 alpha)
- INS (insulin)
- MDM2 (MDM2 proto-oncogene)
- MUC1 (mucin 1, cell surface associated)
- MUC2 (mucin 2, oligomeric mucus/gel-forming)
- MUC7 (mucin 7, secreted)
- SERPINA5 (serpin family A member 5)
- MAPK3 (mitogen-activated protein kinase 3)
- PRL (prolactin)
- BRD2 (bromodomain containing 2)
- SHC1 (SHC adaptor protein 1)
- TNF (tumor necrosis factor)
- VEGFA (vascular endothelial growth factor A)
- XK (X-linked Kx blood group antigen, Kell and VPS13A binding protein)
- HDAC9 (histone deacetylase 9)
- SYNCRIP (synaptotagmin binding cytoplasmic RNA interacting protein)
- NLRP1 (NLR family pyrin domain containing 1)
- PES1 (pescadillo ribosomal biogenesis factor 1)
- RTEL1 (regulator of telomere elongation helicase 1)
- TLR9 (toll like receptor 9)
- WDR81 (WD repeat domain 81)
- MUC19 (mucin 19, oligomeric (gene/pseudogene))
- MUC5B (mucin 5B, oligomeric mucus/gel-forming)
